FAD biosynthetic process
Sus scrofa, Gene Ontology annotations

The chemical reactions and pathways resulting in the formation of FAD, the oxidized form of flavin-adenine dinucleotide.

Identifier: GO:0006747
Synonyms: FAD anabolism; FAD biosynthesis; FAD formation; FAD synthesis; oxidized flavin adenine dinucleotide biosynthesis; oxidized flavin adenine dinucleotide biosynthetic process
Parent terms: is a FAD metabolic process; is a flavin adenine dinucleotide biosynthetic process
Aspect: biological process
Evidence codes: IBA biological aspect of ancestor; IEA electronic annotation

Genes annotated directly (1):
- FLAD1 (flavin adenine dinucleotide synthetase 1): involved in, IEA; IBA
